# Abnormality of globe location

Organism: Homo sapiens
Source: Human Phenotype Ontology gene annotations
Further genes annotated only to more specific terms: 1198

An abnormality in the placement of the ocular globe (eyeball).

Genes with this phenotype in their diseases (2):
- SATB2 (SATB homeobox 2): SATB2-associated syndrome due to a pathogenic variant (ORPHA:576283, occasional)
- SHPK (sedoheptulokinase): Isolated sedoheptulokinase deficiency (ORPHA:440713, frequent)

Identifier: HP:0100886
Synonyms: Abnormality of eyeball location; Abnormality of eyeball position; Abnormality of globe position
Parent terms: is a Abnormal eye morphology
Child terms with annotated genes: Hypertelorism (887); Deeply set eye (291); Proptosis (300); Hypotelorism (157); Cyclopia (23)
